# RPS6KB1 (ribosomal protein S6 kinase B1)

Organism: Homo sapiens
Source: KEA3, GTEx.coexp library
Content: genes co-expressed with the kinase across GTEx samples

Co-expressed genes (300):
ABCB10, ABCB7, ABRAXAS1, ABRAXAS2, ACVR2B-AS1, ADPRM, ADSL, AFG2B, AIMP1, AIRIM, ALKBH8, AMER1, AMOTL1, ANKRD13C, AP4E1, APPL1, ARID5B, ASNSD1, ATE1, ATF1, ATOSA, B3GALNT2, BCL2L13, BMS1, BOD1,
BRF2, CAPN7, CASP8AP2, CBFB, CCDC43, CCNG1, CDC37L1, CDKAL1, CDV3, CEBPZ, CEP20, CHMP1B, CHRNB1, CHUK, CLCC1, CLIP1, CNBP, CNOT4, COPS2, COQ8A, CUL4A, CUL5, CWC22, DDI2, DDX19A,
DDX46, DDX59, DEPTOR, DHX29, DNTTIP2, DPH6, DYM, E2F6, ECPAS, EEA1, EGLN1, EIF1AX, EIF2A, EIF3A, EIF3C, EIF3E, EIF3J, EIF4B, EXOC8, EYA4, FAM133B, FAM185A, FASTKD2, FBXL4, FHL3,
FOXJ3, FOXO3, FSAF1, FYTTD1, GCFC2, GNPAT, GTF2IRD1, HAT1, HECTD1, HELQ, HMGN3-AS1, ICE1, IFRD2, IMMP2L, INO80, IP6K3, IPO7, ITIH6, JPH1, KANSL2, KCMF1, KCNJ11, KLHL28, KLHL41, KPNA1,
KPNA4, KRR1, LARP4, LBX1, LINC01996, LINGO4, LTN1, LYSMD3, MAK16, MCPH1, MED13, MED14, MID2, MIOS, MIX23, MKNK2, MNAT1, MORC3, MPHOSPH10, MRLN, MTREX, MTX3, MYBPC2, MYNN, NAA15,
NAA16, NAA25, NAA30, NAA50, NACA, NAF1, NARS2, NEDD4, NEMF, NFIC, NGDN, NMD3, NOL10, NOL11, NOM1, NOP14, NOP16, NPEPPS, NRIP1, NSMCE2, NUDT19, NUFIP1, NUP54, NXN, OGFOD1,
OPTN, OTUD6B, PABPC4, PCBD2, PCGF6, PCMTD1, PDE4D, PDS5A, PEX13, PHKA1, PHTF2, PLAA, PM20D2, POLR3E, PPP2R5E, PPP6C, PRKAB2, PRKAR2A, PRKRA, PRP4K, PRPF18, PSMC6, PSMD11, PUS7, PYGO1,
PYROXD1, RAB12, RAD23A, RALGAPA1P1, RASA4, RASA4B, RBAK, RBM41, RIC1, RIF1, RINT1, RIOK2, RMP64, RPAP3, RPF2, RPUSD4, RRN3, RRP15, RRS1, RSL1D1, RWDD4, RYR1, SCN4A, SEC24B, SETD6,
SETD7, SIX4, SLC16A10, SLC19A2, SLC25A46, SLC30A6, SLC7A2, SMAD4, SMC5, SMG1, SMG1P5, SMN1, SMNDC1, SMTNL2, SMYD4, SNHG16, SNHG21, SNORA31B, SNRNP48, SNX13, SRFBP1, SRP68, STAC3, STAG1, STRN3,
STX17, TATDN1, TBC1D15, TBC1D23, TBX15, TDG, TDRD3, TEAD4, TGS1, THRAP3, THUMPD2, TIMM23B, TIMM9, TMEM233, TNKS2, TRIM72, TRIP10, TRIP11, TRMT13, TSR1, TSTD2, TTC33, TTN, TUBD1, TYW1,
UBE2D3, UBE2G1, UBE3A, UBE3C, UBE4A, UBQLN1, UBR3, UBXN2A, UCP3, UFL1, USF3, USO1, USP13, USP14, USP24, USP38, UTP11, UTP15, VEZT, WDR36, WDR43, WDR70, WHAMM, WTAP, ZBED6,
ZC3H7A, ZCCHC10, ZCCHC4, ZCCHC8, ZFAND1, ZFX, ZNF146, ZNF17, ZNF181, ZNF197, ZNF343, ZNF354B, ZNF383, ZNF41, ZNF480, ZNF485, ZNF507, ZNF644, ZNF654, ZNF770, ZNF791, ZNF805, ZNG1B, ZRANB1, ZSCAN21
